Bacterial Keratitis
Homo sapiens, Rat Genome Database disease ontology annotations

Bacterial infection of the cornea which can follow from an injury or from wearing contact lenses.

Identifier: DOID:9003321
Parent terms: is a keratitis; is a Bacterial Eye Infections
Child terms with annotated genes: Pseudomonas Aeruginosa Keratitis (11)
Evidence codes: ISO sequence orthology

Genes annotated directly (6):
- IL1R1 (interleukin 1 receptor type 1): ISO PMID:23033384
- LY96 (lymphocyte antigen 96): ISO PMID:23033384
- MYD88 (MYD88 innate immune signal transduction adaptor): ISO PMID:16926427; ISO PMID:23033384
- TLR2 (toll like receptor 2): ISO PMID:16926427; ISO PMID:23841825
- TLR4 (toll like receptor 4): ISO PMID:23033384; ISO PMID:23841825
- TLR5 (toll like receptor 5): ISO PMID:23033384

Further genes annotated to more specific terms (9):
- IL1RN (interleukin 1 receptor antagonist)
- MMP9 (matrix metallopeptidase 9)
- IL1B (interleukin 1 beta)
- IL10 (interleukin 10)
- ICAM1 (intercellular adhesion molecule 1)
- IL6 (interleukin 6)
- CEBPB (CCAAT enhancer binding protein beta)
- TSLP (thymic stromal lymphopoietin)
- IL18 (interleukin 18)
